Organism: Caenorhabditis elegans
Source: WormEnrichr library GO Cellular Component AutoRIF
Set type: genes linked to the term through PubMed papers that mention both

Genes (46):
- sir-2.1 (NAD-dependent protein deacetylase sir-2.1)
- ser-4 (G-protein coupled receptors family 1 profile domain-containing protein)
- ego-1 (RNA-directed RNA polymerase)
- smo-1 (Small ubiquitin-related modifier)
- hpl-1 (Chromobox protein homolog hpl-1)
- daf-2 (Insulin-like receptor subunit beta;Protein kinase domain-containing protein;receptor protein-tyrosine kinase)
- lin-35 (Retinoblastoma-like protein homolog lin-35)
- spr-1 (REST corepressor spr-1)
- myo-3 (Myosin-3)
- pha-4 (Defective pharyngeal development protein 4)
- hrde-1 (Argonaute protein hrde-1)
- jmjd-1.2 (JmjC domain-containing protein;Lysine-specific demethylase 7 homolog)
- mab-5 (Homeobox protein mab-5)
- nrde-3 (Nuclear RNAi defective-3 protein)
- lin-13 (Zinc finger protein lin-13)
- jmjd-1.1 (JmjC domain-containing protein)
- set-25 (Histone-lysine N-methyltransferase set-25)
- lig-4 (DNA ligase IV)
- rad-54.L (DNA repair and recombination protein RAD54-like)
- mes-2 (Histone-lysine N-methyltransferase mes-2)
- tam-1 (RING-type domain-containing protein)
- jmjd-2 (Lysine-specific demethylase 4)
- rad-51 (DNA repair protein RAD51 homolog)
- ekl-1 (Tudor domain-containing protein)
- lmn-1 (Lamin-1)
- fcd-2 (FANCD2)
- rnst-2 (Ribonuclease T2 protein rnst-2)
- sop-2 (Polycomb protein sop-2;SAM domain-containing protein)
- egl-5 (Homeobox protein egl-5)
- his-24 (Histone 24)
- cec-4 (Chromo domain-containing protein cec-4)
- mrg-1 (Mortality factor related protein 1)
- nrde-2 (Nuclear exosome regulator NRDE2)
- baf-1 (Barrier-to-autointegration factor 1)
- mes-4 (Histone-lysine N-methyltransferase mes-4)
- set-32 (SET domain-containing protein)
- lex-1 (Tat-binding homolog 7)
- eri-1 (3'-5' exonuclease eri-1)
- lin-3 (EGF-like domain-containing protein;Protein lin-3)
- hpl-2 (Chromobox protein homolog hpl-2)
- him-17 (High Incidence of Males (increased X chromosome loss))
- morc-1 (ATPase morc-1)
- lys-9 (Glycoside hydrolase family 25 protein)
- drh-3 (Helicase ATP-binding domain-containing protein)
- let-858 (Pre-mRNA-splicing factor CWC22 homolog)
- rrf-3 (RNA-directed RNA polymerase)

Gene list: heterochromatin (GO:0000792)
